microRNA set: operant conditioning (GO:0035106)
Species: Mus musculus
Database: miEAA, GO Annotations indirect mature

microRNAs (29):
mmu-miR-1187, mmu-miR-19b-3p, mmu-miR-24-3p, mmu-miR-297b-3p, mmu-miR-301b-3p, mmu-miR-3062-5p, mmu-miR-362-5p, mmu-miR-466a-3p, mmu-miR-466a-5p, mmu-miR-466d-3p, mmu-miR-466d-5p, mmu-miR-466e-3p, mmu-miR-466e-5p, mmu-miR-466h-5p, mmu-miR-466i-5p, mmu-miR-466j, mmu-miR-466k, mmu-miR-466l-5p, mmu-miR-466m-5p, mmu-miR-466n-3p, mmu-miR-466n-5p, mmu-miR-466p-5p, mmu-miR-466q, mmu-miR-467g, mmu-miR-590-3p,
mmu-miR-669f-3p, mmu-miR-669m-3p, mmu-miR-669m-5p, mmu-miR-703
